lysophosphatidic acid binding (GO:0035727)
Mus musculus, miEAA, GO Annotations indirect mature

microRNAs (25):
- mmu-miR-10b-5p
- mmu-miR-466b-3p
- mmu-miR-1195
- mmu-miR-709
- mmu-miR-3066-5p
- mmu-miR-298-5p
- mmu-miR-376c-3p
- mmu-miR-665-3p
- mmu-miR-10a-5p
- mmu-miR-466p-3p
- mmu-miR-24-3p
- mmu-miR-149-5p
- mmu-miR-453
- mmu-miR-466l-3p
- mmu-miR-466c-3p
- mmu-miR-301b-3p
- mmu-miR-1199-5p
- mmu-miR-340-5p
- mmu-miR-129-5p
- mmu-miR-804
- mmu-miR-3089-5p
- mmu-miR-876-5p
- mmu-miR-3082-5p
- mmu-miR-706
- mmu-miR-339-5p
